Organism: Homo sapiens
Source: Harmonizome dataset DGIdb Drug Targets 2026
Set type: drug
Association: protein-drug associations by data aggregation and curation
Measurement: association by data aggregation

Genes (24):
GJA1, UGT2B7, RYR2, GSR, LEP, GRK4, XDH, BAX, GRK5, ADRB2, ADRB3, ADRB1, ADRA1A, NOS1, SLCO1B1, PPARA, ADRA1D, ADRA1B, ADRA2C, DRD1, CYP1A2, KDM4E, BAZ2B, CYP2D6

Gene list: CARVEDILOL
A member of the class of carbazoles that is an adrenergic antagonist with non-selective beta- and alpha-1 receptor blocking properties which helps in the management of congestive heart failure. (Chemical Entities of Biological Interest Ontology, CHEBI_3441)
Link: https://dgidb.org/results?searchType=drug&searchTerms=CARVEDILOL
